Organism: Saccharomyces cerevisiae S288C
Source: Gene Ontology annotations
Aspect: molecular function
Evidence codes: IBA biological aspect of ancestor; IEA electronic annotation; IMP mutant phenotype; RCA reviewed computational analysis

Genes annotated directly (1):
- CAB1: enables, IMP PMID:19266201; IEA; IBA; RCA (part of coenzyme A biosynthetic process; occurs in cytosol; has input (R)-pantothenate; has input ATP(4-); has output (R)-4'-phosphonatopantothenate(3-))

GO term: pantothenate kinase activity
Catalysis of the reaction: ATP + pantothenate = ADP + D-4'-phosphopantothenate.
Identifier: GO:0004594
Parent terms: is a kinase activity; is a phosphotransferase activity, alcohol group as acceptor
